microRNA set: ZNF37BP
Species: Homo sapiens
Database: miEAA, NPInter mature

microRNAs (115):
hsa-miR-3529-5p, hsa-miR-204-3p, hsa-miR-1197, hsa-miR-154-3p, hsa-miR-219a-5p, hsa-miR-874-3p, hsa-miR-423-5p, hsa-miR-379-3p, hsa-miR-4500, hsa-miR-1306-3p, hsa-miR-214-5p, hsa-miR-367-3p, hsa-miR-6504-3p, hsa-miR-338-3p, hsa-miR-182-3p, hsa-miR-365a-3p, hsa-miR-371a-3p, hsa-miR-4319, hsa-miR-15b-5p, hsa-miR-4735-5p, hsa-miR-190b-5p, hsa-miR-133b, hsa-miR-129-2-3p, hsa-miR-1251-5p, hsa-miR-4262,
hsa-miR-211-3p, hsa-miR-16-1-3p, hsa-miR-542-3p, hsa-miR-149-3p, hsa-miR-6866-3p, hsa-miR-326, hsa-miR-186-3p, hsa-miR-30d-3p, hsa-miR-22-3p, hsa-miR-758-3p, hsa-miR-125b-5p, hsa-miR-670-5p, hsa-miR-494-3p, hsa-miR-127-5p, hsa-miR-320c, hsa-miR-329-3p, hsa-miR-130a-3p, hsa-miR-6884-5p, hsa-miR-4429, hsa-miR-92a-1-5p, hsa-miR-365b-3p, hsa-miR-134-5p, hsa-miR-139-3p, hsa-miR-5195-3p, hsa-miR-152-3p,
hsa-miR-140-3p, hsa-miR-190a-5p, hsa-miR-92b-3p, hsa-miR-3118, hsa-miR-96-5p, hsa-miR-129-5p, hsa-miR-296-3p, hsa-miR-452-3p, hsa-miR-136-3p, hsa-miR-3064-3p, hsa-miR-151a-3p, hsa-miR-4676-3p, hsa-miR-331-3p, hsa-miR-320d, hsa-miR-301a-3p, hsa-miR-1298-5p, hsa-miR-218-1-3p, hsa-miR-30e-3p, hsa-miR-23b-3p, hsa-miR-188-3p, hsa-miR-18a-3p, hsa-miR-205-5p, hsa-miR-4458, hsa-miR-431-5p, hsa-miR-488-3p,
hsa-miR-744-3p, hsa-miR-582-3p, hsa-miR-3167, hsa-miR-10b-3p, hsa-miR-487a-3p, hsa-miR-613, hsa-miR-668-3p, hsa-miR-30b-3p, hsa-miR-125a-3p, hsa-miR-18b-5p, hsa-miR-7-2-3p, hsa-miR-362-5p, hsa-miR-543, hsa-miR-454-3p, hsa-miR-217-5p, hsa-miR-25-3p, hsa-miR-181b-3p, hsa-miR-10a-3p, hsa-miR-23c, hsa-miR-216a-3p, hsa-miR-185-3p, hsa-miR-1271-3p, hsa-miR-497-3p, hsa-miR-425-5p, hsa-miR-23a-3p,
hsa-miR-485-3p, hsa-miR-665, hsa-miR-493-5p, hsa-miR-301b-3p, hsa-miR-4782-5p, hsa-miR-320b, hsa-miR-532-3p, hsa-miR-363-5p, hsa-miR-330-3p, hsa-miR-892c-3p, hsa-miR-324-3p, hsa-miR-346, hsa-miR-339-5p, hsa-miR-4295, hsa-miR-145-3p
